sympathetic nervous system development
Xenopus laevis, Gene Ontology annotations

The process whose specific outcome is the progression of the sympathetic nervous system over time, from its formation to the mature structure. The sympathetic nervous system is one of the two divisions of the vertebrate autonomic nervous system (the other being the parasympathetic nervous system). The sympathetic preganglionic neurons have their cell bodies in the thoracic and lumbar regions of the spinal cord and connect to the paravertebral chain of sympathetic ganglia. Innervate heart and blood vessels, sweat glands, viscera and the adrenal medulla. Most sympathetic neurons, but not all, use noradrenaline as a post-ganglionic neurotransmitter.

Identifier: GO:0048485
Parent terms: is a system development; is a animal gross anatomical part developmental process; part of autonomic nervous system development
Aspect: biological process
Evidence codes: ISS sequence or structural similarity

Genes annotated directly (2):
- gdnf.L (glial cell derived neurotrophic factor L homeolog): acts upstream of or within, ISS
- tfap2b.L (transcription factor AP-2 beta L homeolog): acts upstream of or within, ISS
